Miniopterus fuliginosus: curated Gene Ontology annotations
Source: UniProt-GOA
Evidence codes: ISS sequence or structural similarity

mitochondrial inner membrane (cellular component, GO:0005743)
- MT-CYB (Cytochrome b): located in, ISS
